# RNA polymerase II preinitiation complex assembly

Organism: Aspergillus nidulans FGSC A4
Source: Gene Ontology annotations
Aspect: biological process
Evidence codes: IBA biological aspect of ancestor; IEA electronic annotation

The formation of a large multiprotein-DNA complex that self-assembles on gene promoter through the sequential recruitment of the general initiation factors that compose the preinitiation complex (PIC) (which may include TFIIA, TFIIB, TFIID, TFIIE, TFIIF, and TFIIH complexes). The PIC engages RNA polymerase II on its DNA template strand and sparks polymerization of the first few RNA nucleotides of the nascent transcript, of which 8 are base-paired with the DNA template within a DNA bubble. PIC assembly may result in a pause step, which marks the end of the PIC assembly and may be followed by promoter clearance (exact synonym: promoter escape). For RNA polymerase II PIC assembly is preceded by the formation of a nucleosome-free region that allows the transcription machinery to access the promoter DNA.

Genes annotated directly: involved in, IBA; IEA (5):
ANIA_04928, ANIA_08232, ANIA_11056, nctB, toa2

Genes annotated directly: involved in, IBA (6):
ANIA_00794, ANIA_01353, ANIA_02769, ANIA_03907, ANIA_07559, nut1

Identifier: GO:0051123
Synonyms: RNA polymerase II transcription PIC biosynthesis; RNA polymerase II transcription PIC formation; RNA polymerase II transcriptional preinitiation complex assembly; RNA polymerase II transcriptional preinitiation complex formation
Parent terms: is a transcription preinitiation complex assembly; part of transcription initiation at RNA polymerase II promoter
